Organism: Gallus gallus
Source: Gene Ontology annotations
Aspect: cellular component
Further genes annotated only to more specific terms: 1177
Evidence codes: IBA biological aspect of ancestor; IDA direct assay; IEA electronic annotation; ISS sequence or structural similarity

Genes annotated directly (10):
- TENM1 (teneurin transmembrane protein 1): located in, IDA PMID:15777793; IEA
- ACTG1 (actin gamma 1): located in, ISS; IEA
- RIPOR2 (RHO family interacting cell polarization regulator 2): located in, IEA; ISS
- BIN1 (bridging integrator 1): colocalizes with, IEA
- AMBRA1 (autophagy and beclin 1 regulator 1): is active in, IEA
- ACTG1L (actin gamma 1 like): located in, ISS; IEA
- FGR (FGR proto-oncogene, Src family tyrosine kinase): colocalizes with, IEA
- ACTB (actin, beta): located in, IDA (part of gizzard smooth muscle) PMID:8006065; IEA
- CLU (clusterin): colocalizes with, IEA
- SRC (SRC proto-oncogene, non-receptor tyrosine kinase): located in, IDA PMID:8325872; IEA

Genes annotated directly: located in, IEA (457):
A0A1L1RJP8, A0A3Q2TXK2, A0A3Q2U7S4, A0A8V0XF91, A0A8V0XKN9, A0A8V0XSA0, A0A8V0XW03, A0A8V0Y055, A0A8V0Y4F9, A0A8V0YZ16, A0A8V0Z2K3, A0A8V1A093, A0A8V1A189, ABI2, ABL1, ABL2, ABRA, ACTA1, ACTA2, ACTBL2, ACTC1, ACTG2, ACTN1, ACTR10, ACTR10L,
ACTR1A, ACTR2, ACTR3, ACTR3B, ACTR6, AIF1L, AMPH, ANK2, ANK3, APBB1IP, APC2, ARC, ARHGAP21, ARHGAP24, ARHGAP25, ARHGAP26, ARHGAP39, ARHGAP39L, ARHGEF2, ARL6IP5, ARPC1A, ARPC1B, ARPC2, ARPC3, ARPC4,
ARPC5L, BAIAP2, BAIAP2L1, BASP1, BBS2, BBS5, BCAS3, BFSP1, BIN3, CALCOCO2, CALD1, CAMSAP1, CAMSAP2, CAPZA1, CAPZB, CASS4, CATIP, CCDC181, CCDC42, CCSAP, CD2AP, CDC42SE1, CDC42SE2, CDK5RAP2, CENPE,
CFAP100, CFAP73, CFL2, CHP1, CKAP2, CKAP2L, CLASP2, CLIP1, CLIP2, COTL1, CRB2, CSRP1, CTNNA1, CTNNA2, CTNNA3, CTTN, DAAM1, DAAM2, DAG1, DBN1, DBNL, DCLK2, DCTN1, DCTN2, DCTN5,
DCTN6, DGKQ, DIAPH2, DIAPH3, DMD, DMTN, DNAH5, DNAH5L, DNAJC24, DNAJC7, DNM3, DNMBP, DSP, DST, DYL1, DYL2, DYNC1H1, DYNC1I2, DYNC1LI1, DYNC1LI2, DYNC2H1, DYNLL2, DYNLRB1, DYNLRB2, DYNLT1,
DYNLT3, EML1, EML5, EML6, ENAH, ENKD1, ENKUR, EPB41, EPB41L1, EPB41L2, EPB41L3, EPB41L4A, ERMN, EVL, EVPL, FAM161A, FAM161B, FANCD2, FER, FES, FGD3, FGD4, FGD5, FGD6, FHDC1,
FKBP8, FLNB, FMN1, FMN2, FMNL1, FMNL2, FNBP1, FNBP1L, FRMD4A, FRMD4B, FRMPD2, FSCN2, GAPDH, GAS2L2, GAS2L3, GAS8, GFAP, GPER1, GPHN, GRID2IP, GSN, GTSE1, HIP1R, HOOK1, HOOK3,
HTRA2, ICK, IGF2BP2, INF2, INPP5D, INPPL1A, INPPL1B, INVS, IPP, ITPKA, ITPKC, KALRN, KATNAL1, KATNAL2, KATNB1, KATNBL1, KCNAB2, KIAA1217, KIF12, KIF13A, KIF13B, KIF16B, KIF18A, KIF18B, KIF19,
KIF1A, KIF1B, KIF1BP, KIF21A, KIF21B, KIF25, KIF26A, KIF26B, KIF27, KIF2C, KIF3A, KIF3C, KIF4B, KIF5B, KIF5C, KIF6, KIF7, KIFC1, KITLG, KLC1, KLC2, KLHL1, KLHL2, KLHL3, KLHL4,
KLHL5, KRIT1, LASP1, LDB3, LIMK1, LOC100857858, LOC100859737, LOC100859848, LOC107049128, LOC107049717, LOC107050879, LOC107050955, LOC107053365, LOC121108098, LOC121109863, LOC121110182, LOC419333, LOC776720, LRPPRC, LRRC10, MACF1, MAEA, MAK, MAP1LC3A, MAP1LC3B,
MAP2, MAP4, MAP6, MAP7, MAP7D1, MAP7D2, MAP7D3, MAPRE1, MAPRE2, MAPRE3, MAPT, MARCKS, MARK1, MED28, MICAL3, MICALL1, MICALL2, MID1, MID2, MPRIP, MSRB1, MYCBP2, MYH9, MYL2, MYO10,
MYO10L, MYO15L, MYO1E, MYO3A, MYO3AL, MYO3B, MYO7A, MYO7B, NAV1, NAV2, NAV3, NDE1, NDEL1, NEFH, NEFL, NEFM, NF2, NOS1, NPHP4, NR1I3, NUDC, NUDT16L1, OSBPL10, P09203, P09206,
P09642, P09643, P09644, P09645, P09652, P4HB, PACSIN2, PAFAH1B1, PALLD, PARD3, PARVA, PARVB, PARVG, PCM1, PDLIM1, PDLIM3, PDLIM4, PDLIM7, PDXP, PEAK1, PFN2, PFN3, PICK1, PINK1, PKN2,
PLEK2, PLEKHH1, PLEKHH2, PLEKHH3, PPL, PPP1R12B, PPP1R19B, PPP1R19L, PPP1R9A, PRKCE, PSTPIP1, PTK2, PTPN13, PTPN14, PTPN21, PTPN3, PTPN4, PXN, RAPH1, RAPSN, RASSF1, RASSF3, RASSF5, RDX, RFLNA,
RFLNB, RMDN1, SCIN, SEPTIN12, SEPTIN2L, SEPTIN7, SEPTIN9, SGCD, SGCE, SGCG, SGCZ, SH3KBP1, SHROOM1, SHROOM2, SHROOM3, SHTN1, SLC30A9, SNAP25, SNTA1, SNTB2, SNTG1, SNTG2, SPAST, SPECC1L, SPIRE1,
SPIRE1L, SPIRE2, SPTAN1, SPTB, SPTBN1, SPTBN2, SPTBN5, SSH1, SSH2, SSH3, STK36, STMN1, STOM, SVBP, SVIL, SYNE2, SYNJ2, SYNPO2L, TACC1, TACC2, TACC3, TBCA, TBCE, TBCEL, TCTE1,
TEC, TEK, TENM2, TENM3, TENM4, TLN1, TLN2, TMOD3, TMOD4, TMSB15B, TMSB4B, TMSB4X, TNIK, TNS1, TPM1, TPM2, TPM3, TPM4, TPPP3, TRADD, TRIM36, TRIM67, TRIM9, TTC17, TUB5A,
TUBA1A, TUBA3E, TUBA4AL, TUBA8A, TUBA8B, TUBAL3, TUBB, TUBB1, TUBB2A, TUBB2B, TUBB3, TUBB4B, TUBB6, TWF1, TWF2, UACA, UBXN11, USH1C, UTRN, VASP, VIL1, VILL, VIM, WASF1, WASF2,
WASF3, WASF3L, WASL, WDR1, WDR90, ZC3H12A, ZYX

Genes annotated directly: is active in, IBA (41):
MAPK11, LOC771995, A0A8V1A8U0, KRT40, C15orf62, LOC100857659, CDC42EP1, KRT10, LOC121106516, PREPL, KANK4, CDC42BPB, DYRK3, KRT18, LOC121107218, LOC107056274, CDC42EP4, LOC124417034, A0A8V0YN14, KANK1, RAC1, RHOBTB1, LOC121107225, SAXO2, CDC42EP3,
CFAP58, DYRK2, RHOG2, CDC42EP2, KRT17, RAC2, CCDC146, LOC121107692, ADD2, KANK3, KRT24, KRT14, KRT9, BFSP2, KRT23, KRT13

Genes annotated directly: is active in, IBA | located in, IEA (15):
TMOD2, ROCK2, FHOD3, ITGB1BP1, TMOD1, SPRY2, PLEKHN1, ADD1, VCL, ADD3, FHOD1, LMOD2, ANK1, LMOD1, LMOD3

GO term: cytoskeleton
A cellular structure that forms the internal framework of eukaryotic and prokaryotic cells. The cytoskeleton includes intermediate filaments, microfilaments, microtubules, the microtrabecular lattice, and other structures characterized by a polymeric filamentous nature and long-range order within the cell. The various elements of the cytoskeleton not only serve in the maintenance of cellular shape but also have roles in other cellular functions, including cellular movement, cell division, endocytosis, and movement of organelles.
Identifier: GO:0005856
Parent terms: is a intracellular membraneless organelle
Child terms with annotated genes: axoneme (133); septin ring (9); spectrin-associated cytoskeleton (5); actin cytoskeleton (443); microtubule cytoskeleton (895); cortical cytoskeleton (76); septin cytoskeleton (14); septin collar (1); perinuclear theca (4); ciliary rootlet (4); intermediate filament cytoskeleton (164); microtubule bundle (2); polymeric cytoskeletal fiber (469); presynaptic cytoskeleton (5); postsynaptic cytoskeleton (12); spindle matrix (1)
